# protein autophosphorylation

Organism: Saccharomyces cerevisiae S288C
Source: Gene Ontology annotations
Aspect: biological process
Evidence codes: IDA direct assay; IMP mutant phenotype

The phosphorylation by a protein of one or more of its own amino acid residues (cis-autophosphorylation), or residues on an identical protein (trans-autophosphorylation).

Genes annotated directly (2):
- YPK3 (putative protein kinase YPK3): involved in, IDA PMID:26582391; IMP PMID:26582391
- GCN2 (serine/threonine-protein kinase GCN2): involved in, IDA PMID:10983975; IDA PMID:2188100

Identifier: GO:0046777
Synonyms: protein amino acid autophosphorylation
Parent terms: is a protein phosphorylation
